Organism: Homo sapiens
Source: DisGeNET, all sources
Class: Disease or Syndrome

Score below 0.1, mostly text-mined (7):
CDKN1A CASP8 LGALS3 RFX1 RO60 SLC12A9 TNFRSF13C

Disease: Lupus-like syndrome
UMLS: C0919715
